# primary ciliary dyskinesia 1

Organism: Homo sapiens
Source: Alliance of Genome Resources disease annotations
Evidence codes: IAGP association of genotype and phenotype; IEA electronic annotation

A primary ciliary dyskinesia that is characterized by autosomal recessive inheritance with outer dynein arm defect and in about half of patients situs inversus and has material basis in compound heterozygous mutation in the DNAI1 gene on chromosome 9p13.

Associated genes (1):
- DNAI1 (dynein axonemal intermediate chain 1): implicated via orthology, IEA based on Dnai1 (Mmu) | implicated, IAGP

Identifier: DOID:0110594
Synonyms: CILD1; primary ciliary dyskinesia 1 with or without situs inversus
Parent terms: is a primary ciliary dyskinesia
